Organism: Homo sapiens
Source: Probes & Drugs

Targets (4):
- MAPT (microtubule associated protein tau): biochemical pActivity 5.2
- POLB (DNA polymerase beta): biochemical pActivity 6.5
- TGR: biochemical pActivity 5.35
- RXFP1 (relaxin family peptide receptor 1): biochemical pActivity 4.55

Compound: PD226163
